Gene list: red nucleus, right
Species: Homo sapiens
Database: Harmonizome dataset Allen Brain Atlas Adult Human Brain Tissue Gene Expression Profiles
Set type: tissue
Association: gene-tissue associations by differential expression of gene across tissues
Measurement: gene expression by microarray

High expression (1642):
APOC4, RNF5, S100A1, CTSLP6, FGFBP2, RNF113B, BOLA2, C22orf46P, CPS1-IT1, MRPS14, FOXD2, GIMAP1, PSMB9, CCDC167, SMIM7, NCAPH, RPL19, C16orf54, SLC30A2, ITM2A, HSD11B1, TRARG1, MAGEA8, PTGES2-DT, BIN2,
LOC728819, NKX6-1, COX4I2, IFNAR2, OR10G3, FMO4, MLYCD, OR4F21, TMEM229A, ALYREF, TMEM179B, RBBP8NL, BLOC1S1, CSAG3, COA4, GPR37, LAMTOR4, ALDH3B1, APOA5, CRIPTO, GIMAP7, FXYD3, H2AJ, TMEM256, IFITM1,
GIMAP8, ICAM3, PLIN2, FEZ1, ZNF691, VCF2, RAB32, TMEM273, SLC44A2, TP53I13, UEVLD, ECSCR, FBXW8, TINAGL1, CHCHD5, SLC1A7, SELENOP, SWI5, CHRNA9, FNTA, PRM3, MPC1, SLC22A7, EIF1P3, EIF1,
SRPX2, SOS2, RNF181, IFITM4P, RPL23A, MYL11, TMEM9B, HSBP1, CRIPT, FAM120C, TNNI2, FBN1, MINDY1, RPL37, OSGIN1, MRPS18B, AAMDC, PARP3, C20orf181, PRDX4, PIR, MCUR1, FIS1, TFF3, RNASEH2C,
SURF2, ANO9, FAM225A, PPDPF, FAM30A, NBR2, RGPD8, DAD1, FTH1P20, HFE, CDC42EP1, UQCR11, PLXNB3, CUTA, RPS23, TRIM40, RAB8A, MVP, RAX, TMEM132C, PIK3C2B, LRRC30, DYNC1I2P1, SELENOS, CFB,
ASCC2, KXD1, LITAF, COL9A2, RTP4, TEKT4, FBXO7, GLI4, VAMP5, ADI1, NINJ2, SPC24, ABHD17B, TREX1, RPS6KA6, OLIG2, CLDN11, SAMD8, SNX8, COX7A2, DYNC1I2, LRP2, HORMAD1, ORAI1, PPIF,
PPP2R5A, VNN2, TBCB, EFCAB11, LPIN3, GNLY, EMG1, NDUFB7, ICAM2, DKFZp434L192, BST1, OTC, TMEM88, SLAMF1, SCRG1, KDR, CT47B1, NFYB, RPS9, SRARP, CKLF, AP3B1, OLIG1, SLC49A4, LOC100131785,
LSMEM2, LOC440181, ZSCAN21, ANP32B, PFN1, PLEKHG7, CDH20, IFITM2, NUTM2E, GBP1, PLEKHA8P1, ADO, HRCT1, HLA-F-AS1, HINT2, KCNE5, MAL, HARBI1, CHRND, AKNA, STAG3, CAPN13, RBM42, C2CD4B, LINC02897,
PPP1R14A, IFIT2, SAPCD2, MED11, SH3TC1, MFAP3L, TMEM134, MYOZ1, MYO1D, TLCD5, RBPJP6, PIGT, VAMP3, HTRA1, TMEM258, COX5B, PI16, RNASE1, CCL16, ZNF565, CA14, CD9, GOLGA7, TTC32, F11,
CKMT2, CEP85, POLR2G, SLC25A48, POLR2F, LOC100147773, NKG7, ADGRE5, DISC1, HAPLN2, PRR5L, SPANXB1, GRHPR, CDX1, LINC00261, TSEN15, SYNPO2L, RP1L1, ORMDL2, EIF5B, KAT2B, STX2, NCAM1, PTGIR, LOC100287728,
SLC35B2, DNAH9, ETFB, MRAP, ABCB1, LRRC32, DBNDD2, RPLP2, IL32, SALL1, AQP8, POLR2J4, GCSH, CARD16, CYB5R2, RPS26P11, ST3GAL4, GTF2A2, EYA4, SAP30, PTPN7, CEP104, RBP7, FLJ45079, PCDHGA4,
FAXDC2, APIP, RAB9BP1, JPX, MTMR10, NTPCR, MATN1-AS1, CCR7, TRIM63, CENPQ, LRRC3, OR1D5, LOC100270746, C9orf153, OR2A5, SLC38A5, CTNS, RNF141, APBB2, ANKRD31, CLEC3B, GLUL, ZNF775, UGGT1, KCNQ1DN,
ANKRD13C-DT, UCN3, KRTCAP2, TBC1D12, S100B, ABCA2, STAMBP, LDB3, MARVELD2, BAMBI, KLHL32, CALU, PIP5K1P1, EFNA4, SNX24, FTL, SLC67A1-AS, FAM217A, EP400P1, CALCOCO2, ABCC11, BATF, CTF1, PEPD, NOSTRIN,
WASHC5, DNAI2, RNF5P1, ABCG1, ELOVL1, ATP1A1-AS1, TBL3, QDPR, LIME1, VCX3A, SETD9, MAGEA5P, PLAAT2, NDRG1, MAG, CILK1, AGFG1, FCGR3B, TRIP10, MIEN1, BCAS1, SCAMP1-AS1, HSPA12B, CAPN3, GAMT,
ABHD5, FFAR3, IQGAP1, NKX6-2, SYNGR2, RENBP, SGK2, VGLL2, PLEKHH1, RAP1A, PRR18, IPO13, PEX7, LOC392196, KIF5B, SHISA3, RREB1, NUDCD2, C1orf122, PTGDS, NDUFV3, GNG11, TMEM171, TTYH2, HLA-H,
SLAIN1, UQCRQ, VIPAS39, PLAAT3, UBA52, TAF10, ZNF146, SAR1B, C20orf173, SFR1, ARHGEF37, TNFAIP6, ARHGAP19, SVIP, RTL4, LAMP2, ICOSLG, IFITM3, GNA12, SNRPG, LTB, HADHA, CD300A, WIPF1, QKI,
LINC00626, ASPRV1, TRIM10, RPS29, HMGB4, HBA1, FNTB, CARMN, PTP4A2, GPRC5B, ARHGEF1, HHATL, PAQR8, VSIR, KRT6C, URAD, NSMCE1, SGMS1, TSPO, AZGP1, FHIT, KRT86, RGCC, MORC4, LPAR1,
GEMIN8, H2AX, TSC22D4, NUDT16, OR7E5P, FXYD5, EFHD1, RPS28, TMEM260, POLR2M, SNX6, RHOG, MKI67, GLTP, LRRC8D, JOSD2, MMS22L, NRM, DOHH, RHOB, SORCS2, PTMA, SELE, PACC1, PLPP2,
BBIP1, CLIC3, FGFR2, TIMMDC1, MTRR, SLC12A2, TFCP2L1, RAMP3, SIRT2, ZBTB8OSP1, CRYAB, RTF2, CMC2, TMEM139, LOC401010, ATP5ME, SOX2-OT, SCD, FXYD1, SLC44A1, GAS1, ZFYVE16, JAM3, KRTAP1-4, COMT,
EFCAB14, MYO9B, BRI3, TRAPPC10, PPP2R3A, FAM107B, MRPS16, DHODH, ERLN, TEKTIP1, KCNS3, HSDL2, PRRG1, TMEM59, ARHGEF10, FAHD2A, GNAI1, LINC00320, PHLPP1, SIGLEC11, BKGD, FERMT3, WNT3A, GPR137B, SEC14L5,
SYNJ2, MOCS1, ARSI, RASSF2, LIPA, SLC48A1, ZNF732, CBR1, TJAP1, MCM7, TRPT1, CKS1B, PLEKHN1, FOLH1B, TLL2, ADIPOR2, KRTAP12-4, CNTN2, LILRA4, PHLDB1, CREB5, TP53TG1, BACE1, PAFAH2, HPD,
GSDMD, PSPH, MCHR2-AS1, PKD2, GPR84, TRIM59, COPZ2, APLP1, APOD, GJB1, OR1L4, CERS2, DOCK1, TAF5L, AMER2, TCF15, UBD, ADA, FUT8, TMEM98, DPH5, TALDO1, ARHGAP30, DMRT2, HSD17B3,
LOC441454, RNF13, CALR, HLA-J, FLJ43681, KLK6, TMX2, C1QL1, OR13C4, TMEM35B, TNFSF10, ATP9B, MTFR1, SMAD6, BMF, AMBP, DSCR4, C12orf76, DIMT1, LINC00482, GPS2, ZNF157, AIMP1, OTUD7B, SH3D19,
C2CD4D, USP30, PLEKHB1, TMEM230, PIGM, LIMS2, CPQ, ANGPTL6, SLC38A3, YIF1B, BRCA1, SLCO3A1, CHRNG, EGLN3, GAL3ST1, PHF12, CYB561D2, AGBL5, ASPA, ANAPC5, RPL39, TNFRSF21, ENPP4, KIF12, BMP10,
TMEM213, BTBD16, LOC645752, DSP, OPALIN, RTKN, MRPL48, ISG20, A1BG, LINC01260, SHC4, NPR1, FZD10, LACTB2, RELL1, WDR83OS, TULP4, SGCB, HEPACAM, AIF1L, CCDC159, ALKBH2, SPATA9, CASP5, RPL23AP82,
PKP4, SLC35D2, SEMA4D, HIGD1B, DYNLT1, SILC1, GSDME, CIAO2B, TP53TG5, SH3TC2, ACSL1, NKX2-8, FOXE1, POGK, NENF, SLC35E3, CDC14C, CDH16, CFHR3, OMG, BCL6B, S100A14, RHOU, TRAK2, SHROOM1,
WDR45B, PSEN1, ENPP6, FOLH1, DMRTC2, TMBIM1, SFT2D1, CSTB, REEP6, GRAP, CNP, CTNNA3, AMOTL2, HEXA-AS1, MGC72080, PLOD3, SNX20, CYP2F1, MYO6, TBC1D17, TCN2, SYPL1, MAPKAPK2, MMP19, PDE6G,
PKD1L2, FRMD5, PGAP2, PLLP, RPS16, PLEKHF1, HAUS6, IGSF11, GGTLC1, SEC11A, GALC, CD22, CFAP46, SLC6A19, TMEM147, DTX2, REEP3, SERPINB8, NOBOX, LRP10, ADAMTS10, MOG, MAP4K4, BDNF-AS, PHPT1,
MAP7, STMN4, RFXANK, SOX9-AS1, ANKRD2, MOBP, MCM9, HSPA1L, LINC01002, SEL1L2, FAM234A, OR6W1P, TYMSOS, POMP, KIAA1958, DENND5A, CDA, SNHG32, FOXA2, ACAA1, GATA4, HLA-L, GCLC, PSD4, CNDP1,
GPD1, CPLANE2, UXT, SEC22C, LOC645195, ADAMTS13, CHST14, SYVN1, HHIP, AK2, SRD5A3, ROMO1, GAB2, SMIM15, SELENOF, CPT2, PHF10, CHMP2B, ACSS1, TBXT, CNTNAP4, UQCC2, LRRC63, MAN2B1, NPC1,
ELOVL2, NPC2, FAM228B, SASH1, NAGLU, MAGT1, MRPS28, UBTD1, ANGPTL4, CHRAC1, LINC00977, CARNS1, SIX5, ACTBL2, PAAF1, NOTCH1, CIBAR2, HACL2, HSPA2, RPL32, ARHGAP1, SLC35A2, LANCL1, POC1B, ANP32BP1,
MYLK, ATG4C, MIF4GD, UFSP2, EIF4EBP1, C1orf198, NKX2-2, YIPF6, TOMM7, PXDC1, INTS13, MYOT, SP110, LEPROT, HSD17B4, ENDOD1, FCHO1, TMOD4, HIP1, MRPL36, PACSIN2, DNAJC14, LOC442293, AFAP1L1, PPFIBP2,
TSPAN15, GDE1, KRTAP10-10, ANP32CP, HMGCS2, TBC1D2, WFDC5, HMBS, GSTZ1, NUDT8, FOXN4, KSR1, FGF3, DCANP1, NET1, PLD4, OR7E36P, COL4A5, SHB, SNX18, GTPBP8, SLC31A2, SEMA3B, CARD6, GMFG,
LRRCC1, TSKS, LOC100289143, LZTS2, RHOA, ENPP2, MRPS18C, DERA, A2M, FAM151A, GCA, CYTH1, ALG5, GCGR, PTGER4P2-CDK2AP2P2, MRPL50, SNX22, ODAPH, YDJC, SLC27A1, WDR86-AS1, RAB9A, TEKTL1, TMEM144, DDT,
SOX14, BRD7, ZNF24, DMBX1, PTGR2, ADAMTS4, PICALM, GIMAP4, PAIP2B, ACAA2, OAZ3, ITGB1BP2, SLC2A1, NEO1, TRIP6, LHPP, AXDND1, HVCN1, SEC11C, GJB2, DGKQ, RNH1, CTTN, PLEKHG3, WASHC3,
CHMP4A, LIX1L, CXCL11, USP38, C21orf91, TPT1, LAYN, LOC643438, PXK, MRPL51, ARL8A, UNC5B-AS1, RABL3, DIP2B, C1GALT1, SHPK, SPMIP9, FTCDNL1, GXYLT2, TCFL5, CLDND1, SH3GLB1, PLP1, LGALS2, LOC100287590,
XXYLT1, RNF130, HBB, A4GALT, FOXN1, ERMN, COPE, JPT2, PARP4, APOL3, CA2, MTURN, MBP, SLC24A1, PLCE1, NFKBIB, CBX8, CPB1, TJP1, MTMR2, RPS27L, COMP, ERBB3, LARP6, ARTN,
CLDND2, CHRM5, ANO4, GALP, KRT83, TSSK3, ESAM, LIMCH1, POMGNT1, TRAF1, HDAC1, S1PR5, ZDHHC9, GZMH, CD82, GRXCR2, PAQR5, TTLL7, ATOX1, USP54, SYNE3, EMCN, SMCR5, PAQR6, PIGK,
DHCR24, BBX, SEPHS1P4, PLA2G5, S100A9, PYM1, NID2, HS1BP3, KNOP1, PRDX1, RPLP0, KIF1C, CPPED1, ADGRE2, PRKCQ, USP31, TMEM215, PLA1A, SLC25A13, COL9A3, CYSLTR2, CYB5D2, PIP4K2A, TRPM6, STK39,
CDKN1C, DECR1, ETFDH, OR13C2, RPL28, RAB33A, SLC11A2, GAB1, STAP2, RFTN2, BST2, CARD14, SQOR, SCCPDH, RHBDD1, RAI14, ANKRD40, GALNT6, DRD3, ARRDC2, TGFB3, TYMS, MAGEA2, C1QTNF2, NDNF,
QTRT2, PLA2G6, SRSF6, TBX6, GPIHBP1, CSAG1, EFNA1, KLF1, VCY, TMEM219, PCSK6, HLA-B, FMNL2, CSTF2T, SERTAD4-AS1, TTC23, GPC2, GPN3, FAR1, SDS, NT5DC1, H2AB1, EMC2, PRTFDC1, FLI1,
SERINC5, MMP28, SNHG5, ST6GALNAC1, GLDN, DSCR10, NDUFAF3, KRTAP10-8, UBE2G1, ASTN2, TDRD10, BLOC1S3, MID1IP1, KLF3, FAM124A, MYL9, SP100, SOX10, SERPINB9P1, ROM1, SNX19, ANO7, ZNF326, RBPJ, SMG5,
MPV17, PLAC4, NCKAP5, MRC2, POFUT1, FTH1, ASXL1, SHE, CYP4F35P, C16orf95, NUP62CL, REST, DRC12, ZCCHC24, LDAH, SNX9, RUVBL1, HPN, LIPE, SLC16A1, TIMM10B, ARL2, KIF13B, EEIG1, KRTAP5-7,
DRC10, USH1C, SLC10A2, PUDP, TSR1, APH1B, TP53INP2, CRYL1, CYP4V2, CYSLTR1, RPGRIP1, GPX2, CKS1BP6, LMF1, VRK2, YES1, LOC646938, SH3PXD2A, GIMAP5, RTRAF, CTNNA1, DNM2, TM4SF18, FIRRE, LOC554207,
MITF, DDX18, CRYBG1, C1orf54, ILK, GPR62, MEGF10, CST5, TMC6, PEDS1, RHBDL2, TUT1, DAPK2, USHBP1, NRBP2, HOXC12, RBPMS, TEX261, KLK14, C9orf85, CSRP1, BNIP3L, SF3B6, CDH19, POP5,
ZNF664, PDGFA, GALNT15, TMTC2, ZNF683, AGPAT4, CPM, GJC2, ZNF488, POLR2I, SEPTIN4, MGC16025, FGF6, CLN5, SLCO2B1, TCF12, SPRR2C, DDO, SPACDR, HMGB3P30, SHTN1, OLFML3, AAR2, PMP22, CLPS,
VWA5B1, TMCC3, PAX4, PACS2, NDE1, GBE1, LOC145783, CYP3A4, SPATA6, RCOR2, FLNC, TGFA, MGME1, LOC100131482, HLA-C, DEFB128, CAPRIN1, CTTNBP2, LAMP1, UBL4B, GPM6B, PLAAT5, LGALS9, GPC6, MAN2A1,
ANKRD65, SETD7, PCCB, RBPJL, STXBP6, AP5S1, LOC440792, ABCA8, DHCR7, FGR, DPYSL2, IFNGR1, ARHGAP23, AGPAT4-IT1, NDUFB9, CEBPE, RCSD1, BRF1, TAX1BP3, GIMAP6, EFS, CNMD, GATM, TMEM87A, P2RX7,
SYCE3, NDUFS7, C14orf119, CTSV, LZIC, CA5A, LOC389033, HLA-A, ABCG2, IFTAP, RPL37A, TMEM82, OR11H4, SLC19A3, CNIH1, MPLKIP, SLC9B1, UGT8, IP6K3, MOSPD2, KRT8P45, ZEB2, PARP1, RPL22L1, CCDC121,
HBM, CMC4, ARHGDIB, SLC6A12, CDK6, H6PD, CDHR5, BCL2L12, ZBTB26, ZHX2, ZDHHC8, PLD2, UVSSA, SLC6A3, CD34, TMEM38B, TPP1, NAMPT, RGP1, ELOVL5, CDIPTOSP, TICAM2, ACSL5, PRX, FAM225B,
SBDS, PITX2, CDR1, BLZF1, NUBP2, PDE6B, SUN2, SLF2, YBEY, SHROOM4, SLCO1A2, S100A13, LURAP1, LRRC8C, WDFY3-AS2, MARCKSL1, TYSND1, ZBTB12, ZCRB1, TPPP2, VKORC1, SET, TMEM64, C10orf90, FLJ37035,
SYDE1, GPSM2, CCDC69, RAC2, CDK19, UMOD, FERMT1, PRKCSH, NAP1L1, HSD17B8, PADI2, ZZZ3, MVB12B, ARHGAP21, CYTOR, GP9, ALG14, TF, MYADML, TAL1, SPINK7, PLPP1, SLC12A7, KRTAP10-6, GPC5,
NFE2L3, PIGP, SLC12A9, SESTD1, CTSG, ATP11A, ARAP2, ANXA4, KIAA1755, CCDC77, NKD1, ZNF35, SCNN1B, DUSP22, HLA-F, TNFSF13, SPP1, FN1, IGFBP1, MMACHC, PLD1, PPARA, CCNB3, IYD, ABTB2,
KRTAP21-2, NEK3, FGF23, TPTE2P3, TM4SF1, OR1I1, SSU72P1, MYO1E, MAP6D1, MRPL52, ITGAV, BIN1, PLIN3, ZNF271P, FBXO32, TRIP4, RFNG, ANKHD1-EIF4EBP3, FRMD4B, ADGRF5P2, SLC22A15, TMEM141, F2RL1, SPCS1, ACE2,
SEM1, SIM1, PSENEN, EEF1B2, PACSIN3, LMNA, FXYD4, PCSK7, MYH9, VGLL3, CNFN, CCNE2, POU2AF1, ZNF19, MUSTN1, CCND1, VIL1, COX14, MED18, HYPK, SLC5A11, LRTOMT, SNORC, NIPAL4, RFFL,
TWF1, CHST3, SEPTIN2, CERCAM, BTN3A2, EVI2A, PDE4B, HIP1R, FAM222A, C1QTNF1, SDC4, ARID5A, TMC7, HOXC5, SLC22A23, CPSF2, ENTPD1, ARHGAP27, KRTAP12-1, RPS14, NFE2L2, CYP27A1, CDK5RAP2, IFI27, TMEM165,
PHGDH, HLA-K, CDK18, ZNF396, SNTB1, STPG2, PPP2R2A, PSRC1, LMTK1, KCNJ2, CD320, CDCA3, CRB2, CHADL, ZBED3, BRD7P3, TMEM80, ASRGL1, PPIB, FAM13C, FAM149B1, SLC4A2, VEZF1, PMAIP1, TTN,
DEPDC7, SDF2, LOC729839, LOC728533, TAP1, SNRPC, RNF135, ATP10B, SERF2, HMGN2P15, NECAP2, UBIAD1, SERTAD2, ITGA2, FTHL17, RCBTB1, GPAM, S100A16, GJA4, PDE1C, EVA1B, ENTPD5, MYBL1, CAVIN1, BOK,
CSPG4, MICOS13, CYBC1, NICOL1, PHLDA1, PTPN13, CD3D, ALG1L1P, MSLN, ASIC4, GNAI2, TMEM41A, PARS2, KCNIP1, ZMIZ1, DDX19A, KIFC3, BTBD8, FA2H, H3C6, CHIT1, COL9A1, BMP2, S100A11, TIE1,
CLEC14A, MRPL53, ADAM6, TGIF2, RRAS, SYCE1L, CLMN, SSNA1, BDH2, RGS5, RPL29P2, CYP7B1, PTGDR2, BACE2, SS18, LINC01556, MDM4, MAP4K5, PCOLCE2, WASF2, VWA1, AJUBA, ATP6V0E1, TMEM235, KRTAP13-4,
ALOX5AP, CENPN, ERBIN, ITGB1, DTD2, NCAPD2, RAB4B, VLDLR, ALDH16A1, H2AZ2, SLC39A11, SCGB2A2, EPM2A, NDOR1, ESR1, RRP1, MESD, ERMP1, SMR3A, RPSA, ULBP1, BUD31, ASB16, FRYL, KIF24,
SLC6A6, NBR1, ST6GAL1, MPC2, PMP2, MXI1, KLHDC7B, GAPDHS, LINC02870, TEDAR, WWP2, PRDM7, SLAMF9, ARHGAP31, TK2, P2RY2, IFI44L, ATP5F1E, LOC100131170, NAIP, EDN3, RAP1GDS1, OR7E156P, SLC25A53, TNIP2,
PROSER2, NAPSA, DEPDC4, IFI16, CADM4, BAG1, GINS4, KCNJ5, ANKRD13A, TCEA1, CBFB, MGAT5, DCXR, SPINDOC, TSPAN8, RASGRP3, H3-4, TMEM174, PHF19, ROBO4, HYAL2, AMZ1, MICALL1, APRT, ADGRF5,
NKX2-3, YIF1A, LILRB5, MOB3B, RDH11, SPG11, RPL23AP7, HBD, NUDT1, DNAJC3, KCNJ10, GASK1B, MLPH, SIGLEC10, PAK2, CDC42EP2, GM2A, PXMP4, CD99P1, CNR2, PLCL1, CLDN20, MBOAT1, IVNS1ABP, ATAD3C,
FMO5, CNKSR3, PLSCR3, SPRR2E, ADAM10, ACSM5, CASKIN2, ALAD, ADAMTSL5, HAGLR, SH3BP2, TGM2, RAB5B, CCDC174, SGCE, ROPN1B, FAM110D, IDE, SH3BP4, VN1R2, EMILIN2, OVOL3, CCNI2, SNX1, COX7B,
TIMM8B, SLC34A3, DOCK10, NES, KRTAP19-8, GALNTL6, TMEM140, TCL6, COX6A1, RAG1, CAVIN2, SLIRP, RYBP, BUD23, CNTFR, HAAO, ABL1
